Organism: Mus musculus (genes given as human orthologs)
Source: Harmonizome dataset Allen Brain Atlas Adult Mouse Brain Tissue Gene Expression Profiles
Set type: tissue
Association: gene-tissue associations by differential expression of gene across tissues
Measurement: gene expression by in situ hybridization

High expression (598):
OPN1LW, ERICH3, MIA2, BLZF1, ZSWIM5, SPAM1, ATG5, SI, OSBPL1A, ERGIC2, DNAH10, PI15, MYORG, ZYG11A, DNM1, ACYP1, TAS2R16, SHBG, KAT14, CCDC89, VPS35, SASH3, CTPS1, RTKN, BZW1,
DNAJA3, GAB3, ARMH1, MS4A2, RNF141, PRAP1, ZBTB42, MAPK8IP1, MMP8, DENND6A, WDHD1, CARS1, TMEM151A, PPP1R3F, SEMA4D, RNF186, PRDM11, TEX47, ZNF280C, SPACA9, PIP4K2A, LIPG, ABCB6, DHX35, ZDHHC9,
KIAA1217, PPIL1, SEPTIN7, RNF133, SCAMP5, DCTN2, ATP6V0E2, PYCR2, MAMSTR, EIF4A1, AIPL1, DDIAS, C20orf173, ZNF260, CLK3, RAD23B, SLC10A1, SLC15A4, TRPM5, ANKK1, AQP2, DBNDD2, ACOT13, WDR17, DIP2B,
KCNIP3, NPNT, RELL1, ALAS2, SLC38A5, OR4B1, PRDM15, RASIP1, ZRANB3, GPT2, ACY3, RAVER1, TRIM59, CCDC122, TM9SF1, CD84, ELP5, NUDT3, SOX8, ENTREP2, SACK1F, CLIP2, NUDT17, SNW1, NDUFS3,
PRKAR1B, APBB1IP, SEPTIN3, C14orf93, PPA2, SLC2A2, BRK1, TANC2, SLC60A1, STARD7, MYO5A, MTERF2, VPS13A, INTS13, OSGEPL1, TMEM132A, VAMP5, TSPAN2, KCTD13, TLE1, USP25, ATP9B, TEX30, BABAM2, TMEM200A,
PRND, NHLRC3, RAB1A, GADD45A, HIGD2A, TPPP, CCDC158, ZNF239, HIVEP1, ABHD15, GML, ALDH1B1, INSL6, CLPTM1L, PRRT3, MLLT3, RPH3A, SIGLECL1, KIF22, B3GALT2, GAMT, SMYD5, XCR1, MEI1, TMEM74,
RRM2, MST1R, CPLX3, TMOD2, SLC11A1, ALDH3B1, FCN1, PGAP1, PPP2R3A, SYS1, BNIP2, PLD1, AQP5, FLJ22184, RASSF1, EPS15, RAMP1, CNIH3, TSSK1B, CTRC, FAM234B, COL5A1, SS18L2, FAM131B, USPL1,
PIAS2, PCED1B, UBE2D1, LZTR1, CHRM3, SHARPIN, PSMD2, ZFAND3, THBS4, VTI1A, SURF6, UMODL1, CAMSAP2, CARNMT1, AURKB, TMEM65, ZBTB7A, SDK2, ADAMTS8, ZFP91, MRPL48, CCN2, LOC100129924, ERCC1, BRI3,
H2BW2, ART1, ROCK2, FRMD8, SCG3, ANKH, RAI14, GRPEL2, SRD5A2, PTCD3, TTC9B, ARL8A, RCCD1, PCDHGA6, NAF1, MPZL1, UNC5A, COL20A1, HUNK, PSMC2, POLR2H, ADCY9, ZNF566, GNRHR, CD34,
GATA1, SLC1A1, OR5J2, BCCIP, OBP2B, LPCAT4, DSC1, SRARP, IFT43, GNL2, CORO1B, GRAMD2A, SPEG, GTF2F1, KLHDC3, ADGRA1, ACTC1, PEX16, ACTR1A, KCNN4, TBL1XR1, DLGAP1, ITGA7, TLE4, CDH11,
PGD, CORT, ZMYND8, CLRN1, TEX38, TRAF4, RGS9BP, TVP23A, LDLRAD3, NECAB3, ZSCAN10, ATP6V0D1, RWDD3, ICA1, NDUFC2, UQCC4, PPP2R1B, SATB1, OBSCN, SBF1, SLA2, RDH14, TAS2R13, ST6GALNAC3, GTSF1L,
VAMP2, PTK2, GALNT9, BMS1, NUP58, OR13J1, ZNF175, KPNA4, DYNC2I1, RUNX2, CDCA2, SLC44A1, NR4A1, BRD9, GNG12, ANKRD40, CLOCK, GFRA4, CHRD, LGALS2, DSG3, CAP2, SCAI, APLN, COP1,
NLN, SOX9, NFKBIZ, NUDT4, PAK1, ATG16L1, TMEM62, H1-6, CCBE1, FAABTP, MTMR1, FAM163B, EHF, TXN2, PIGC, SNX2, OXR1, GPR161, SERINC2, ZNF274, HPDL, NAPB, CCDC57, DTWD2, LSG1,
SEL1L3, IRAG2, ZSCAN5B, SPINK1, CDCA3, MARK2, CTPS2, SLC39A8, AP1S2, CIB3, PUDP, C6orf62, KLHL2, MAP3K13, RNF24, ZFTA, THPO, PTPN20, PDLIM1, GNA12, IGFBP4, ZNF205, ARHGAP23, KDELR1, LPAR1,
ASPSCR1, GTPBP1, VCP, CSRP1, ARHGAP42, GPR176, LOXL3, NKAIN1, TRIT1, TMC7, PDHA1, ZNF43, RAP1GAP2, CAVIN3, CHN1, MTCH1, SYNGR2, RAI1, MYO15A, AP2S1, CDH1, SPATA31F1, ARL2BP, NCF4, GMNC,
GTPBP2, FHIP1B, PKP4, TMEM64, FYB2, CERS4, ETV5, MTPN, SLC23A3, GZMH, UQCRQ, BMP3, SNURF, BCLAF3, PAK4, DNAJC14, TXNDC16, DDX41, TMEM98, PIGH, LIMCH1, RAD18, LOC101928761, C11orf68, CCDC198,
GLIPR2, OR4E2, CCDC27, ACTA1, USP7, RAB4B, PCDHA12, ATXN7L2, HLF, DNAJC28, THOC2, NR3C2, GORASP1, SLCO2A1, C4orf46, SLC25A42, MYO1D, KLHL22, PXMP4, TMEM63C, ZP2, MED17, FH, HKDC1, NPTX2,
LDB2, LYRM1, RPRM, C1orf210, GPR162, PPWD1, ATRX, MED24, NOC4L, PPIF, FRY, TNF, TBC1D24, NEUROD6, LIN52, LPP, EID1, IL12A, PRICKLE1, NPM3, CLIC3, LMTK3, KCNH7, ARL15, SPATA33,
TMEM217, PRPF40B, SP1, TRPV1, KCTD17, PJA2, SEPTIN9, MIB2, COPZ1, PLCL2, R3HDM4, CLDN23, FAM184A, YWHAE, KRT80, CALML5, FREY1, SLC1A2, SRPK2, CREBBP, GRM3, MRPL38, PTGS1, CDK17, GYPC,
TMEM68, DDHD2, INPPL1, TBR1, ZNF382, PIM3, ZDHHC11, STMN1, IGSF23, C14orf119, B3GNT3, MADD, ROR1, RHOBTB2, SSTR4, GADD45B, C17orf75, COL4A6, FBXW7, GABRP, CCN1, PHYHIPL, FEM1B, BTBD8, TALDO1,
LSM1, DOC2A, MAP7, TM4SF5, NETO1, FXN, GARNL3, GPN1, ZNF790, ZNF592, ZNF226, CADM4, INA, CSN2, RYR2, CACNA1E, B2M, NDUFB9, OPA3, PCDHGB3, FBXO4, ZKSCAN3, SCN2A, TNFAIP6, HACL2,
CPE, CNTNAP4, NARF, AQP3, FPGT, NR4A3, GABBR2, KBTBD4, CTDSPL2, SPATA19, PCDHA13, IL12B, PRIMPOL, TRIM6-TRIM34, LOC102723899, PARP2, CRYL1, BORCS6, CLP1, HS6ST3, RBFA, ASB9, SGK1, MYSM1, SLC8A1,
PCSK5, ATP2A2, REEP1, SMARCD1, ANGPT4, SLC5A6, LYPD6, P3H2, EMSY, GOLGA7, PAPOLB, LCT, MMP27, ARHGAP26, DNHD1, ADRA1D, ZNF488, GPM6A, RGS14, PPP1R1B, PRKAR2B, TYRP1, GATD1, PSMF1, MRPS17,
GNL3L, CFAP251, P4HA1, SPPL3, VPS4B, GARRE1, SH3BGRL3, CHRM4, CDC42SE1, RXFP1, ROS1, PLA2R1, RAB5B, PRKCB, CRYBG2, CC2D1B, OR5A1, OR2T6, CYB561, RTN1, NGRN, SV2B, PMS1

Low expression (563):
ANGPT1, C5AR2, ARL14, LRRC8E, CCDC78, SLC16A10, SNX5, EFHC1, RAD9B, CGRRF1, ZNF750, MARVELD2, DNAAF2, MAML3, SDC2, PIGV, STUB1, CUL7, EIF1AD, PRELP, APOBEC4, AEBP1, IQCK, CLPSL2, DTNA,
AKAP14, TMEM39B, ADGRE1, C14orf180, STEAP1, ADAMDEC1, SYT9, CDH17, NSG1, TICAM1, TMEM207, ULBP1, GCKR, CD3E, GPX6, MOCOS, TEX22, PATZ1, CYSLTR1, FHL5, DNAH11, CLPTM1, PHACTR2, CEP162, MCEMP1,
PP2D1, MAP4K1, ZCCHC8, CAMK2D, BAIAP2L1, CDK5, OR6B1, MORN3, OSGIN1, IL25, DDX6, LIN9, SSUH2, SERP1, FAM20C, SERINC1, ASF1B, SYCE3, TEX264, CATSPERB, PDPN, STOML3, NFE2, KDF1, KARS1,
IFNGR1, EXO5, TMEM171, LAMA1, MOGAT2, ISLR, ADAM2, ATP6V1C1, ADA, CDC20, CLK2, CRTAP, SLC22A8, TSPAN8, POU5F1, PAG1, SPMAP2L, BOLA1, DHX34, FAAP20, EFEMP1, UFSP1, KIRREL2, GRXCR2, ACCS,
IL24, ARL9, SEC31B, MMP9, SRXN1, POLK, NMUR2, DND1, CLTRN, AGMO, MSL1, COLEC12, MAGEB18, RIPK2, TRPC7, CRYBG3, CCNO, SPATA21, GJA8, TBX10, ICE2, MIP, GAL, FIRRM, TMED6,
WFDC2, TNK1, BCAT2, TAP1, SF3A1, VPREB3, HEPH, SELENOV, PLCH1, IGFBP2, SLC16A4, RETN, CDA, ADAMTS6, PANX3, ZNF654, IL1R2, BMX, BCAM, KANSL3, MMS22L, BTLA, SERPINH1, SDR16C5, C1QTNF3,
UNC13D, SHC4, IDH3G, NEK4, SEPTIN14, SDR9C7, GLP2R, COA4, ELAVL1, SLC51B, SH3BP5L, IFI44L, MYBBP1A, DHX29, DDX60, TAF7L, COX6B2, RUFY4, E2F7, SPOPL, HSD17B6, SFRP2, RARRES1, LRRC32, FGF2,
SPRY1, QNG1, S100A1, LYZL1, IRX2, SLC26A11, GATA6, KRT15, NMUR1, FAIM, CDX2, SLC25A18, PBXIP1, CBLN4, PRMT6, ABHD5, VARS2, ISYNA1, RAB44, ZNF639, GFUS, ATG16L2, DCDC1, CCDC171, NALCN,
GORASP2, ROPN1L, MAST4, ITIH5, NSUN5, STK3, MGME1, KCNH6, MRGPRX1, TMEM145, CFAP299, PSPC1, XIRP1, GABRG1, RNF207, SHANK2, ALDH16A1, ATG2B, CD86, LYG1, EPHX1, OR1J1, TRIOBP, BBS10, SNX27,
FKBP14, GREB1L, BCL7C, CDC14B, SEPHS1, GPR45, MNS1, AMBN, SNAP47, EHD4, AADACL4, IQCB1, PDGFRL, DPY19L4, TKFC, KRCC1, HIF3A, FOXO1, SIGLEC1, CCDC85A, PTCRA, EVA1B, SPAG1, SMIM23, ZBBX,
IL6R, TMEM154, STOM, RNASE6, PARVA, ZNF618, HAP1, OR11H6, POSTN, VIT, LYAR, ABCA13, MCOLN3, C2orf68, DOK7, SSC4D, DPEP1, TTC29, MS4A13, DYRK1B, AMER1, TRAPPC3L, PRLHR, OR1N2, TIGD4,
CAV1, DUSP13B, PEG10, CLCA1, NDST2, RAD21, YTHDF3, CFAP206, FNDC3B, CPSF3, NAA16, ACE, PLSCR1, CALB2, SCGB3A2, MYOM2, FBLN7, UCP3, CFAP77, GPR151, PLIN4, THUMPD2, SSR4, PROX2, ZNF521,
CRISP2, RRH, CCR3, XRCC2, SLC26A6, SYPL2, VEGFD, TSPAN3, CUX2, SGPP1, HDAC2, GHR, DNAJB4, CD83, ZFHX3, MZT1, ATAD2B, EAF1, TMEM185B, MSGN1, SMARCA2, HSPA5, P2RY6, MPP4, CCT3,
GABRA6, ETNK2, ZCCHC4, TRABD, BNC2, SMG1, BUB1, SPP1, CCDC83, LAMB2, GK, NEUROG2, HOXD13, CA3, PLEKHD1, SMOC2, TRPM1, ARHGEF16, LASP1, CEP55, CLTA, KRT84, DNTTIP2, HUWE1, LIMK2,
TBATA, STEAP4, ENTPD2, EFHC2, ATP2C2, TRIM2, TMIE, TRAP1, GMIP, ZNF827, GNA13, HDAC1, CHEK2, LOC730159, EDDM3B, TBC1D9B, OGFOD3, CSDC2, CDHR5, HDLBP, HTR5A, HERPUD1, PLET1, SPACA4, MCM4,
SF3B2, PTPN9, ITIH2, SLC25A10, CACUL1, CRYBB1, FLI1, TTC34, A4GALT, ADAM32, ZNF558, FRMD4A, IL15RA, SBDS, MORC2, MATN3, TEX12, CIP2A, NID2, ELMO3, ADGRG4, CANT1, TLR7, CAPN7, ARID1A,
MEGF11, TMEM204, ZNF423, NMU, VPS72, MEPE, RBCK1, TM9SF2, GASK1A, CLPB, MED12L, ATP5F1D, TTC38, DHRS1, SDCBP2, PARP4, DLK1, MUSTN1, NXF1, EXOC3L2, KATNA1, SLC18A1, LBR, TRIM26, DHX40,
ARL5A, H2BC10, CCT5, ERCC6L, HMOX1, TMX2, ALPL, TMEM267, TMC4, ZKSCAN8, HAUS8, KIAA0513, CWC22, ZNF691, LILRB3, BIK, C5orf63, FBRS, PIGX, LRPAP1, GPALPP1, USB1, TBX15, CSHL1, NGB,
GTF2IRD1, ELK3, PFN4, FANCG, C3, BBC3, METAP1D, NUPR1, AUTS2, PCSK1N, ZNF438, UCP2, STAT5B, TFAP2B, EXOSC6, TEX35, MAP3K14, DQX1, SMAGP, AMFR, SYNC, TSEN54, MRPL57, CS, HOXC4,
CPLANE1, CBFB, NOX3, TMEM240, FZR1, TAS2R39, OARD1, ARHGAP24, NME3, N4BP2, MEN1, LHFPL3, LDOC1, PDE1C, HLA-DQA1, PLBD1, EPB41L4A, LGALS8, SAMD4A, TMEM219, TREML1, MAIP1, GPR153, PARD3, BBOX1,
FASTKD1, CLDN5, CDC34, LFNG, PLEKHG2, MYBPC2, CREG1, LONP2, RPL14, NPR1, MZF1, CST5, CP, GP1BA, ATP6V0D2, RLIG1, FHIT, CAPNS1, UGT1A3, ID1, WDR6, ANKRD6, RANGAP1, ALKBH5, SVEP1,
MICALL2, NUP37, CREM, BMP5, GSTZ1, RPL13A, MATN1, GPR82, UBE2L3, TSPEAR, SECTM1, TFB1M, ITGB3BP, HORMAD1, VWA3B, SNAPIN, PPP1R21, SECISBP2, ANKRD13D, SPMAP1, PSMB1, APOBR, TAS2R46, TUBGCP4, SPARC,
IL13RA2, GGH, SERPINB9, GPR141, MGMT, STOML2, JPT2, GPLD1, HLCS, H2BC7, IMPG2, PLPP4, LRRIQ3

Gene list: Retrosplenial area, ventral part, layer 6b
